Organism: Canis lupus familiaris
Source: Gene Ontology annotations
Aspect: biological process
Evidence codes: IEA electronic annotation; IMP mutant phenotype; ISS sequence or structural similarity

Genes annotated directly (2):
- RAC1 (Rac family small GTPase 1): involved in, ISS
- DSG3 (desmoglein 3): involved in, IMP PMID:22796473

Genes annotated directly: involved in, IEA (4):
- CLDN5 (claudin 5)
- EPHA2 (EPH receptor A2)
- GDF2 (growth differentiation factor 2)
- NPHP4 (nephrocystin 4)

GO term: positive regulation of bicellular tight junction assembly
Any process that activates or increases the frequency, rate or extent of tight junction assembly.
Identifier: GO:1903348
Synonyms: positive regulation of tight junction formation; up regulation of tight junction assembly; up regulation of tight junction formation; up-regulation of tight junction assembly; up-regulation of tight junction formation; upregulation of tight junction assembly
Parent terms: is a positive regulation of cell junction assembly; is a regulation of bicellular tight junction assembly
Regulates: positively regulates bicellular tight junction assembly
